GO term: regulation of arachidonate secretion
Species: Bos taurus
Database: Gene Ontology annotations
Description: Any process that modulates the rate, frequency, or extent of arachidonic acid secretion, the controlled release of arachidonic acid from a cell or a tissue.
Identifier: GO:0090237
Synonyms: regulation of arachidonic acid secretion
Parent terms: is a regulation of icosanoid secretion
Regulates: regulates arachidonate secretion
Child terms with annotated genes: positive regulation of arachidonate secretion (2)
Aspect: biological process
Evidence codes: IEA electronic annotation

Genes annotated directly (1):
- SYK (spleen associated tyrosine kinase): involved in, IEA

Further genes annotated to more specific terms (2):
PLA2R1, AVPR1B
